Organism: Homo sapiens
Source: miEAA, NPInter mature

microRNAs (1):
- hsa-miR-371a-3p

microRNA set: CTD-3076O17.2
